Disease: Surfactant Dysfunction
Species: Rattus norvegicus
Database: Rat Genome Database disease ontology annotations
Identifier: DOID:9003953
Synonyms: Interstitial Lung Disease Due To Surfactant Deficiency; Pulmonary Surfactant Metabolism Dysfunction; Surfactant Metabolism Deficiency
Parent terms: is a interstitial lung disease
Evidence codes: ISO sequence orthology

Genes annotated directly (3):
- Sftpc (surfactant protein C): ISO from ClinVar PMID:11893657
- Abca3 (ATP binding cassette subfamily A member 3): ISO from ClinVar PMID:15044640
- Sftpb (surfactant protein B): ISO from ClinVar PMID:11076040
